Organism: Mus musculus
Source: MSigDB 2026.2.Mm, GO biological process

Members (26):
- Mapt (microtubule-associated protein tau)
- Yeats2 (YEATS domain containing 2)
- Zzz3 (zinc finger, ZZ domain containing 3)
- Brms1 (breast cancer metastasis-suppressor 1)
- Kat2a (K(lysine) acetyltransferase 2A)
- Tppp (tubulin polymerization promoting protein)
- Ncor2 (nuclear receptor co-repressor 2)
- Mbip (MAP3K12 binding inhibitory protein 1)
- Dr1 (down-regulator of transcription 1)
- Sirt1 (sirtuin 1)
- Fry (FRY microtubule binding protein)
- Tada3 (transcriptional adaptor 3)
- Nek3 (NIMA (never in mitosis gene a)-related expressed kinase 3)
- Nnmt (nicotinamide N-methyltransferase)
- Wdr5 (WD repeat domain 5)
- Ccar2 (cell cycle activator and apoptosis regulator 2)
- Bex4 (brain expressed X-linked 4)
- Ndn (necdin, MAGE family member)
- Sgf29 (SAGA complex associated factor 29)
- Hdac6 (histone deacetylase 6)
- Tada2a (transcriptional adaptor 2A)
- Kat14 (lysine acetyltransferase 14)
- Ep300 (E1A binding protein p300)
- Hdac2 (histone deacetylase 2)
- Kat2b (K(lysine) acetyltransferase 2B)
- Bex6 (brain expressed family member 6)

Set: GOBP_REGULATION_OF_PROTEIN_DEACETYLATION
regulation of protein deacetylation
Exact source: GO:0090311
